Organism: Homo sapiens
Source: Harmonizome dataset GeneRIF Biological Term Annotations
Set type: biological term
Association: gene-biological term associations from literature-supported statements describing functions of genes
Measurement: association by literature curation

Genes (8):
- BMI1 (BMI1 proto-oncogene, polycomb ring finger)
- CDKN1A (cyclin dependent kinase inhibitor 1A)
- ELANE (elastase, neutrophil expressed)
- F2RL1 (F2R like trypsin receptor 1)
- FN1 (fibronectin 1)
- HAVCR2 (hepatitis A virus cellular receptor 2)
- NR1I2 (nuclear receptor subfamily 1 group I member 2)
- PRTN3 (proteinase 3)

Gene set: proteinase3
